Set: PMC10778111__F3
Species: Homo sapiens
Database: Harmonizome dataset PFOCR Pathway Figure Associations 2024
Description: Non-coding (nc)RNA-regulated signaling pathways involved in gastric cancer invasion (Pathway Figure Optical Character Recognition, )
Study: PMC10778111
Link: https://pfocr.wikipathways.org/figures/PMC10778111__F3.html
Set type: pathway
Association: protein-pathway associations extracted from figures in published literature
Measurement: association by literature curation

Genes (9):
- SMAD4 (SMAD family member 4)
- RHO (rhodopsin)
- SMAD2 (SMAD family member 2)
- CDC42 (cell division cycle 42)
- DKK1 (dickkopf Wnt signaling pathway inhibitor 1)
- EGFR (epidermal growth factor receptor)
- APC (APC regulator of Wnt signaling pathway)
- SMAD3 (SMAD family member 3)
- MTOR (mechanistic target of rapamycin kinase)
